Cell type: Rod cell, Eye
Species: Homo sapiens
Database: CellMarker 2.0
Cell Ontology: CL:0000604
Papers: Single-nuclei RNA-seq on human retinal tissue provides improved transcriptome profiling. Nature communications 2019 (PMID 31848347) | Multi-species single-cell transcriptomic analysis of ocular compartment regulons. Nature communications 2021 (PMID 34584087)
Tissue: Eye
Condition: normal

Marker genes (4):
- GNAT1 (G protein subunit alpha transducin 1): experiment (PMID 34584087)
- PDE6A (phosphodiesterase 6A): experiment (PMID 31848347)
- RHO (rhodopsin): experiment (PMID 34584087)
- SAG (S-antigen visual arrestin): experiment (PMID 34584087)
